CTSD (Homo sapiens): relations recorded in MSigDB transcription factor motif sets

CTSD has its expression controlled by ESRRA; REPIN1; SF1; SREBF1.